# Coxsackievirus A11 vp4

Organism: Homo sapiens
Source: Enrichr library Virus-Host PPI P-HIPSTer 2020
Set type: human proteins that interact, or are predicted to interact, with a virus or viral protein
Resource: http://phipster.org/

Genes (14):
- ATM (ATM serine/threonine kinase)
- EGFR (epidermal growth factor receptor)
- GRB2 (growth factor receptor bound protein 2)
- ICAM1 (intercellular adhesion molecule 1)
- NMT1 (N-myristoyltransferase 1)
- PFAS (phosphoribosylformylglycinamidine synthase)
- SQSTM1 (sequestosome 1)
- SRC (SRC proto-oncogene, non-receptor tyrosine kinase)
- STAT1 (signal transducer and activator of transcription 1)
- STAT3 (signal transducer and activator of transcription 3)
- SUMO1 (small ubiquitin like modifier 1)
- UBC (ubiquitin C)
- UBD (ubiquitin like modifier D)
- VCAM1 (vascular cell adhesion molecule 1)
